Organism: Schizosaccharomyces pombe
Source: PomBase single-locus phenotype annotations

Genes whose perturbation gives this phenotype (4):
- dcr1 (dicer): dcr1delta (deletion, Other) PMID:25417108
- pir2 (C2H2-type zinc finger domain-containing protein): pir2-1 (amino_acid_mutation, Not assayed or wild type, transcript expression level) PMID:42420319
- tgs1 (RNA methyltransferase Tgs1): tgs1delta (deletion, transcript expression level) PMID:42420319
- tri1 (CAF1 family ribonuclease): tri1delta (deletion, transcript expression level) PMID:24095277

Phenotype: decreased mRNA-derived small RNA level
A cell phenotype observed in the vegetative growth phase of the life cycle in which the amount of small RNA (such as siRNA) derived from mRNA transcripts measured in a cell is lower than normal.
Identifier: FYPO:0003103
Synonyms: decreased mRNA-derived small RNA level during vegetative growth; decreased mRNA-derived small transcript level; reduced mRNA-derived small RNA level
Parent terms: is a decreased RNA level during vegetative growth
